Synovitis
Homo sapiens, Enrichr library Rare Diseases AutoRIF Gene Lists

Set type: genes associated with a disease
Resource: https://amp.pharm.mssm.edu/geneshot/

Genes (108):
ACR, ADAMTS4, ADAMTS5, ARC, BAD, BCR, C2, C3, C5, C6, CAPS, CASP3, CAST, CCL2, CCL3, CCL4, CCL5, CCR5, CD14, CD163, CD19, CD28, CD34, CD38, CD4,
CD40, CD44, CD55, CD68, CD69, CD80, CD86, CIC, COIL, CRP, CSF1, CSF1R, CXCL1, CXCL12, CXCL13, EGFR, FAS, FGF2, FOXP3, GAL, GCA, GLA, GPI, HIF1A, HLA-B,
HLA-DRB1, HMGB1, HP, ICAM1, IL10, IL15, IL17A, IL17C, IL18, IL1B, IL1RN, IL6, KIT, KL, LARS1, LGALS3, MAL, MARCO, MEFV, MIA, MIP, MKI67, MMP1, MMP13, MMP2,
MMP3, MMP9, MPO, MSC, NGF, NOD2, NODAL, NOS2, PALM, PCNA, PIP, POLE, POMC, POR, PRG4, PTGS2, REN, RHO, S100A8, S100A9, SRM, STAT1, STAT3, TG, TGFB1,
TLR2, TLR4, TNF, TNFRSF11A, TNFRSF11B, TNFSF11, VEGFA, VWF
